meiotic sister chromatid cohesion, centromeric
Saccharomyces cerevisiae S288C, Gene Ontology annotations

The cell cycle process in which centromeres of sister chromatids are joined during meiosis.

Identifier: GO:0051754
Synonyms: centromeric meiotic sister chromatin cohesion; meiotic sister chromatid cohesion at centromere; sister chromatid cohesion at centromere at meiosis I
Parent terms: is a meiotic sister chromatid cohesion; is a centromeric sister chromatid cohesion
Aspect: biological process
Evidence codes: IBA biological aspect of ancestor; IEA electronic annotation; IMP mutant phenotype

Genes annotated directly (6):
- BUB1 (protein kinase BUB1): involved in, IBA
- CSM1 (Csm1p): involved in, IMP PMID:31037469
- TPD3 (protein phosphatase 2A structural subunit TPD3): involved in, IBA
- DSN1 (MIND complex subunit DSN1): involved in, IMP PMID:31037469
- MAD3 (Mad3p): involved in, IBA
- RTS1 (protein phosphatase 2A regulatory subunit RTS1): involved in, IMP PMID:16541024; IEA
